Organism: Saccharomyces cerevisiae S288C
Source: Saccharomyces Genome Database phenotype annotations

Genes whose perturbation gives this phenotype (1):
- NCR1 (sphingolipid transporter): null, classical genetics, levels 3.9-fold higher than wild-type during log phase PMID:24286211

Phenotype: chemical compound accumulation: increased (C20 sphinganine 1-phosphate)
Parent terms: is a chemical compound accumulation: increased
